Set: PYCR1
Species: Homo sapiens
Database: Harmonizome dataset NURSA Protein-Protein Interactions
Description: pyrroline-5-carboxylate reductase 1. This gene encodes an enzyme that catalyzes the NAD(P)H-dependent conversion of pyrroline-5-carboxylate to proline. This enzyme may also play a physiologic role in the generation of NADP(+) in some cell types. The protein forms a homopolymer and localizes to the mitochondrion. Alternative splicing results in multiple transcript variants. [provided by RefSeq, Aug 2013] (NCBI Entrez Gene Database, 5831)
Link: http://www.ncbi.nlm.nih.gov/gene/5831
Set type: interacting protein
Association: protein-protein associations by co-occurrence of proteins in complexes recovered using IP-MS
Measurement: protein complex by immuno-precipitation followed by mass spectrometry

Genes (1):
PYCR2
